Organism: Homo sapiens
Source: Harmonizome dataset CCLE Cell Line Proteomics
Set type: cell line
Association: gene-cell line associations by differential expression of genes across cell lines
Measurement: protein expression by mass spectrometry

Genes (332):
SEC22B, PCTP, RNF25, EXO1, MED21, DNAJB9, JARID2, RAD54L2, PRXL2A, NELFA, PAX9, DUS1L, MFSD1, IFT27, HMG20B, ZNF146, WASF1, ESYT2, WDR77, AFG2B, TRAPPC12, GALK2, LRTM3, MCFD2, TELO2,
EEF1B2, B4GALT3, PNMA5, REEP4, MED23, PPP1R12C, ANPEP, DESI1, MPRIP, ARL13B, PPP1R13B, CRACDL, GPX4, CDC5L, KRT85, ACTMAP, DGKD, MAGEA2, HNRNPC, WDR81, SLC25A10, H2BC11, TMEM231, GSPT2, MRE11,
CDK5RAP3, GANAB, IFITM3, PCMTD1, LRSAM1, MFSD11, RPS5, PLSCR1, MTR, CTDSPL, RAD51C, SMG9, DST, HECTD1, MYL3, DDHD2, UQCR10, TST, MRPS18C, DUSP22, TMF1, RRAGA, OIP5, TRAF7, EIF3E,
CNP, MRPL21, GNPDA1, DCAF8, APOA1, LTA4H, PGS1, SHC1, PRKCE, WWC3, WDR48, PSMG2, SLC35F6, TSEN15, DRG1, KIF20A, DDX46, DSE, HMCES, CFDP1, CNTROB, YLPM1, DIPK1A, CPSF6, PSMD2,
CS, ZFR, WNK2, DHPS, CPSF3, GTSE1, ADAT1, MTMR14, NR3C1, MTDH, HID1, TLR3, MAP3K3, ITPA, TNFRSF1A, PRKAG1, TFIP11, RPL35, ZNF787, SPG11, MAP2K2, SLC8A1, CCT2, ST3GAL1, MIOS,
CSDE1, PPP3CC, GAA, ANXA9, ARNT, MAST2, CDK9, SEPTIN2, PCIF1, PICK1, SHANK2, POLR1F, UBIAD1, TMUB1, BKGD, TLK2, SERF2, FGD3, GORASP1, RBM33, RPS11, ZNF428, PSMC3, GRPEL1, SMCR8,
VIM, U2AF1, WDR59, DHRS11, KIAA0513, TP53I3, SAMD4B, RNF167, DBNL, MVP, NUP98, NUDT4, RUNX1, TPD52, CRBN, OLA1, DCP1B, IFNAR1, IFIH1, NDUFA9, RBM39, RPL36AL, FABP4, SLC30A9, PPP1R10,
LMNB2, CEP120, CDC25C, MPST, TPX2, ALDH7A1, FAM234A, EIF4G2, PRPH, SPAG9, LIFR, HKDC1, UBE2G2, DDX54, DDX1, UBE3A, SDE2, SHROOM2, LAMA1, RIPK4, NCOA3, NCKAP5L, CNOT6, SFR1, CSN1S1,
POGLUT1, CASP6, SMIM20, SP6, TMEM181, COA1, SORBS1, FAM89A, TAP1, PPP1R9B, LYSMD2, TGS1, ENY2, NACA, ELP6, MTX2, SOD2, TCF25, YTHDF3, APLP2, ETV6, ATG16L1, STX7, FOXRED2, ERI3,
SEPHS2, SYNJ2, CDKN2AIP, PSMG4, SCRN3, CNNM2, PDIA6, BLTP3B, DYNC1I1, LRRC8E, CLU, HSPA14, FBLL1, UQCC6, COMT, CHCHD1, FOXE1, CNN2, PIK3CB, NBEAL2, CERS5, SMC4, HMGCS1, TBCE, SNRNP48,
MFAP1, USP32, RBM5, DMAC2, DOLK, UHRF2, ZFP64, POLR3D, PTPN3, TMUB2, PPP2R5A, KANSL3, TOMM34, IPO9, NPM1, MACF1, CACUL1, ATP6AP2, EIF3K, RPIA, NSDHL, AP2M1, ZNF318, RPRD1B, MCM2,
SUB1, SMPD2, RBBP6, LRRC20, PLCD1, PLEKHB2, EML5, A2M, MTX3, MARCHF6, FHIT, ATPAF1, WDR1, CLN6, MYO9B, NCOA5, EPRS1, XPOT, CNBP, UGCG, RNF5, SIK2, PLA2G12A, ACP1, PSMD3,
PPIF, EPC1, U2SURP, NECTIN2, PRPSAP1, ASAH1, ZNF800, PHF14, ALG12, C8orf33, SRSF9, AAR2, HIP1, HNRNPH1, BIRC5, DPH7, EEF1AKMT1, TRAPPC5, FGFR1OP2, ABCF3, VSNL1, SPEN, NDUFA3, FAM76A, NUCLEOLIN,
PMM2, ECHDC3, POGK, NAGA, DAXX, VPS13A, RAD51

Set: TCCSUP_URINARY_TRACT
Bladder Urothelial Carcinoma cell line (Cancer Cell Line Encyclopedia)
Link: https://depmap.org/portal/cell_line/TCCSUP_URINARY_TRACT
